Organism: Mus musculus
Source: miEAA, miRTarBase mature

microRNAs (2):
- mmu-miR-149-5p
- mmu-miR-15a-5p

microRNA set: Ahcyl1
